Set: nucleotide-binding oligomerization domain containing signaling pathway
Species: Homo sapiens
Database: Harmonizome dataset GO Biological Process Annotations 2023
Description: Any series of molecular signals generated as a consequence of binding to a nucleotide-binding oligomerization domain containing (NOD) protein. (Gene Ontology, GO_0070423)
Link: http://amigo.geneontology.org/amigo/term/GO_0070423
Set type: biological process
Association: gene-biological process associations from curated gene annotations
Measurement: association by literature curation

Genes (12):
- CYLD (CYLD lysine 63 deubiquitinase)
- INAVA (innate immunity activator)
- IRGM (immunity related GTPase M)
- ITCH (itchy E3 ubiquitin protein ligase)
- LACC1 (laccase domain multifunctional purine nucleosidase 1)
- MAP2K6 (mitogen-activated protein kinase kinase 6)
- MAP3K7 (mitogen-activated protein kinase kinase kinase 7)
- NOD2 (nucleotide binding oligomerization domain containing 2)
- OTULIN (OTU deubiquitinase with linear linkage specificity)
- RELA (RELA proto-oncogene, NF-kB subunit)
- RIPK2 (receptor interacting serine/threonine kinase 2)
- TNFAIP3 (TNF alpha induced protein 3)
